Kinase: ACVR2B (activin A receptor type 2B)
Species: Homo sapiens
Database: KEA3, ARCHS4.coexp library
Content: genes co-expressed with the kinase across public RNA-seq samples

Co-expressed genes (300):
AASS, ABHD12B, ABI2, ADAMTS19, ADD2, ADGRL2, AFDN, AGO1, AGO2, ALDH7A1, ANKRD18CP, ANOS1, ARID3B, ARL4C, ARL5B, AUTS2, BCAT1, BEND3, BMPR1A, BUB1, BUB1B, C13orf42, CACHD1, CASK, CBX1,
CBX2, CBX5, CCDC14, CCNB1IP1, CCNG1, CCNJ, CD24, CDC25A, CDH2, CECR2, CENPV, CGNL1, CHD4, CHD7, CHEK1, CHML, CKAP5, CLDN6, CNMD, CNTNAP2, COL26A1, CRIPTO, CRMP1, CSRP2, CTPS2,
CXADR, CYP2S1, DAB1, DBN1, DCP2, DDX52, DNA2, DNMT3A, DNMT3B, DPPA4, DPYSL3, DPYSL5, DRAXIN, DZIP1, ELAVL2, ELAVL4, ELOVL6, ENAH, EPHA1, FAM124A, FANCD2, FAT3, FBN3, FBXO25, FGFR1,
FIGN, FLVCR1, FNBP1L, FRAS1, FUBP1, FZD3, FZD7, G3BP1, G3BP2, GABRB3, GART, GINS1, GJC1, GLDC, GLI2, GPC2, GPC4, GREB1L, GULP1, HACD3, HDAC2, HEATR1, HELLS, HHLA1, HIC2,
HMGB3, HMGCR, HNRNPA1, HNRNPA2B1, HNRNPU, HSBP1, IDH1, IGDCC3, IGF2BP1, IGF2BP2, IGF2BP3, IGFBPL1, IGLON5, IL17RD, INPP5F, IPO5, JADE1, JARID2, KDM1A, KDM5B, KIAA0408, KIAA1958, KIF1B, KLHL23, KNOP1,
L1TD1, LAPTM4B, LARS1, LDHB, LGR4, LIN28A, LIN28B, LOC102724560, LRP6, LRRK1, LRRN1, MACROH2A2, MAGI1, MAP2K6, MAP6, MARCKSL1, MBTD1, MCCC2, MCM8, MDN1, MEX3A, MIB1, MKI67, MPDZ, MRPL42,
MSANTD3-TMEFF1, MSH2, MSH6, MTA3, MYEF2, MYH10, N4BP2, NANOG, NAP1L1, NASP, NCAM1, NINL, NIPSNAP1, NKAIN1, NLGN4X, NLN, NONO, NPM1, NR6A1, NREP, NSD1, NUCKS1, NUP155, NUP54, OTX2,
PAICS, PANK3, PARP1, PAWR, PAXIP1, PBX1, PGAP1, PHC1, PHC1P1, PHF21B, PHF6, PHIP, PLEKHA8, PLEKHG4B, PNN, PODXL, POLR3G, POU2F1, POU3F2, POU5F1, PRDM14, PRKDC, PRTG, PSIP1, PTBP2,
PTPN13, PTPRD, PTPRG, PTPRS, PWWP2A, QSER1, RBFOX2, RBPMS2, RCC2, RCN2, RCOR2, RIF1, RNASEH1, RNASEH1P1, RNASEH1P2, RND2, ROBO1, SALL1, SALL2, SALL3, SALL4, SBK1, SCUBE1, SDK2, SEMA6A,
SEPHS1, SERBP1, SET, SETD5, SFPQ, SFRP1, SINHCAF, SKIDA1, SLC16A1, SLC30A9, SLC39A10, SLC7A3, SMARCC1, SMC3, SMC5, SMO, SOX11, SOX12, SOX2, SOX21, SOX4, SPSB4, SSB, STMN1, STMN2,
STOX2, STRBP, SUMO2, SUPT16H, TCF7L1, TEAD2, TENM3, TERF1, TET1, TIA1, TIAM2, TMA16, TMEFF1, TMEM97, TMSB15A, TNRC6A, TRIM24, TRIM71, TUBA1A, TUBB, TUBB2B, UGP2, USP22, USP28, USP44,
USP9X, VANGL2, VASH2, VRTN, WDHD1, WNK3, XPO1, XRCC5, YTHDC2, ZBTB39, ZFP42, ZIC2, ZIC3, ZIC5, ZNF121, ZNF397, ZNF423, ZNF462, ZNF532, ZNF608, ZNF618, ZNF714, ZNF732, ZNF738, ZSCAN10
